Disease: blepharospasm
Species: Rattus norvegicus
Database: Alliance of Genome Resources disease annotations
Description: A focal dystonia that is characterized by the involuntary, forcible contraction of the muscles controlling eye blinks.
Identifier: DOID:529
Synonyms: blepharospasms
Parent terms: is a focal dystonia; is a eyelid disease
Child terms with annotated genes: Parkinson's disease 15 (1)
Evidence codes: IEA electronic annotation

Associated genes (1):
- Drd5 (dopamine receptor D5): implicated via orthology, IEA based on DRD5 (Hsa)

Further genes annotated to more specific terms (1):
- Fbxo7 (F-box protein 7)
